# Hypercholesterolemia, Familial

Organism: Homo sapiens
Source: DisGeNET, curated associations
Class: Disease or Syndrome

Associated genes (18):
- LDLR (low density lipoprotein receptor): score 0.90; CTD, GENOMICS_ENGLAND; 9 papers
- APOB (apolipoprotein B): score 0.70; CTD, GENOMICS_ENGLAND; 3 papers
- PCSK9 (proprotein convertase subtilisin/kexin type 9): score 0.50; GENOMICS_ENGLAND; 1 papers
- APOE (apolipoprotein E): score 0.40; CTD; 1 papers
- LDLRAP1 (low density lipoprotein receptor adaptor protein 1): score 0.40; GENOMICS_ENGLAND; 1 papers
- CETP (cholesteryl ester transfer protein): score 0.39; CTD; 1 papers
- LPL (lipoprotein lipase): score 0.38; CTD; 1 papers
- PON1 (paraoxonase 1): score 0.37; CTD; 2 papers
- HMGCR (3-hydroxy-3-methylglutaryl-CoA reductase): score 0.36; CTD; 1 papers
- ABCA1 (ATP binding cassette subfamily A member 1): score 0.33; CTD; 1 papers
- ABCG5 (ATP binding cassette subfamily G member 5): score 0.33; GENOMICS_ENGLAND; 1 papers
- APOA4 (apolipoprotein A4): score 0.32; CTD; 1 papers
- LIPC (lipase C, hepatic type): score 0.32; CTD; 1 papers
- PON2 (paraoxonase 2): score 0.32; CTD; 1 papers
- ABCG8 (ATP binding cassette subfamily G member 8): score 0.32; GENOMICS_ENGLAND; 1 papers
- SREBF2 (sterol regulatory element binding transcription factor 2): score 0.31; GENOMICS_ENGLAND; 1 papers
- APOA2 (apolipoprotein A2): score 0.30; CTD; 1 papers
- APOC3 (apolipoprotein C3): score 0.30; CTD; 1 papers

UMLS: C0020445
